oxidised low-density lipoprotein particle receptor activity
Canis lupus familiaris, Gene Ontology annotations

Combining with an oxidised low-density lipoprotein particle and delivering the oxidised low-density lipoprotein particle into the cell via endocytosis.

Identifier: GO:0150025
Synonyms: ox-LDL particle receptor activity; oxidised LDL particle receptor activity; oxidized LDL particle receptor activity; oxidized low-density lipoprotein particle receptor activity; oxLDL particle receptor activity
Parent terms: is a lipoprotein particle receptor activity
Aspect: molecular function
Evidence codes: IEA electronic annotation

Genes annotated directly (1):
- CD36 (CD36 molecule): enables, IEA
